Disease: craniosynostosis
Species: Xenopus tropicalis
Database: Alliance of Genome Resources disease annotations
Description: A synostosis that results in premature fusion located in skull.
Identifier: DOID:2340
Synonyms: acrocephaly; Brachycephaly; craniostenoses; Craniostenosis; craniosynostoses; Craniosynostosis, nonsyndromic unicoronal
Parent terms: is a synostosis; is a Craniofacial Abnormalities
Child terms with annotated genes: Loeys-Dietz syndrome (7); cranioectodermal dysplasia (6); Baller-Gerold syndrome (2); Beare-Stevenson cutis gyrata syndrome (1); Cole-Carpenter syndrome (2); 3MC syndrome 1 (1); Muenke syndrome (1); craniosynostosis 7 (1); craniosynostosis 2 (1); craniosynostosis 1 (1); craniosynostosis 3 (1); craniosynostosis 4 (1); brachycephaly, trichomegaly, and developmental delay (1); craniosynostosis-scoliosis syndrome (1); frontonasal dysplasia 2 (1); Antley-Bixler syndrome (2); Jackson-Weiss syndrome (2); acrocephalosyndactylia (7); Crouzon syndrome (45)
Evidence codes: IEA electronic annotation

Associated genes (16):
- adamtsl4 (ADAMTS like 4): implicated via orthology, IEA based on adamtsl4 (Dre)
- alx4 (ALX homeobox 4): implicated via orthology, IEA based on ALX4 (Hsa)
- axin2 (axin 2): implicated via orthology, IEA based on Axin2 (Mmu)
- bbs9 (Bardet-Biedl syndrome 9): implicated via orthology, IEA based on BBS9 (Hsa)
- cyp26b1 (cytochrome P450 family 26 subfamily B member 1): implicated via orthology, IEA based on cyp26b1 (Dre)
- fgfr2 (fibroblast growth factor receptor 2): implicated via orthology, IEA based on FGFR2 (Hsa)
- fgfr3 (fibroblast growth factor receptor 3 (achondroplasia, thanatophoric dwarfism)): implicated via orthology, IEA based on FGFR3 (Hsa)
- flna (filamin A): implicated via orthology, IEA based on FLNA (Hsa)
- frem1 (FRAS1 related extracellular matrix 1): implicated via orthology, IEA based on FREM1 (Hsa)
- il11ra (interleukin 11 receptor subunit alpha): implicated via orthology, IEA based on IL11RA (Hsa)
- msx2 (msh homeobox 2): implicated via orthology, IEA based on MSX2 (Hsa), Msx2 (Mmu)
- neil1 (nei-like DNA glycosylase 1): implicated via orthology, IEA based on Neil1 (Rno)
- nell1 (neural EGFL like 1): implicated via orthology, IEA based on Nell1 (Rno)
- nog (noggin): implicated via orthology, IEA based on NOG (Hsa)
- ppp3ca (protein phosphatase 3, catalytic subunit, alpha isozyme): implicated via orthology, IEA based on PPP3CA (Hsa)
- ski (SKI proto-oncogene): implicated via orthology, IEA based on skia (Dre)

Further genes annotated to more specific terms (73):
- gja1 (gap junction protein alpha 1)
- dhodh (dihydroorotate dehydrogenase (quinone))
- megf8 (multiple EGF-like-domains 8)
- gli3 (GLI family zinc finger 3)
- fgfr1 (fibroblast growth factor receptor 1)
- erf (ETS2 repressor factor)
- tcf12 (transcription factor 12 (HTF4, helix-loop-helix transcription factors 4))
- lck (LCK proto-oncogene, Src family tyrosine kinase)
- polr1b (polymerase (RNA) I polypeptide B)
- frk (fyn related Src family tyrosine kinase)
- masp1 (MBL associated serine protease 1)
- wdr19 (WD repeat domain 19)
- ormdl1 (ORMDL sphingolipid biosynthesis regulator 1)
- LOC100495968 (myosin-4)
- dhrs3 (dehydrogenase/reductase (SDR family) member 3)
- tgfb2 (transforming growth factor beta 2)
- rps28 (ribosomal protein S28)
- wdr35 (WD repeat domain 35)
- ednra (endothelin receptor type A)
- ift140 (intraflagellar transport 140)
- myh7l (myosin, heavy chain 7, cardiac muscle, beta)
- lyn (LYN proto-oncogene, Src family tyrosine kinase)
- p4hb (prolyl 4-hydroxylase subunit beta)
- LOC101733045 (tyrosine-protein kinase SRK2-like)
- fyn (FYN proto-oncogene, Src family tyrosine kinase)
- tgfbr1 (transforming growth factor beta receptor I)
- sf3b4 (splicing factor 3b subunit 4)
- specc1l (sperm antigen with calponin homology and coiled-coil domains 1-like)
- polr1a (polymerase (RNA) I polypeptide A)
- zswim6 (zinc finger SWIM-type containing 6)
- sf3b2 (splicing factor 3b subunit 2)
- yes1 (YES proto-oncogene 1, Src family tyrosine kinase)
- blk (BLK proto-oncogene, Src family tyrosine kinase)
- cilk1 (ciliogenesis associated kinase 1)
- smad2 (SMAD family member 2)
- sec24d (SEC24 homolog D, COPII coat complex component)
- LOC100495065 (myosin-3)
- rab23 (RAB23, member RAS oncogene family)
- helq (helicase, POLQ like)
- tgfbr2 (transforming growth factor beta receptor 2)
- LOC100493121 (myosin-4)
- hck (HCK proto-oncogene, Src family tyrosine kinase)
- eftud2 (elongation factor Tu GTP binding domain containing 2)
- zic3 (Zic family member 3)
- src (SRC proto-oncogene, non-receptor tyrosine kinase)
- LOC100495802 (myosin-4-like)
- rps23 (ribosomal protein S23)
- tsr2 (TSR2, 20S rRNA accumulation, homolog)
- myh8 (myosin, heavy chain 8, skeletal muscle, perinatal)
- myh4l (myosin heavy chain 4 like)
- smad3 (SMAD family member 3)
- myh3 (myosin, heavy chain 3, skeletal muscle, embryonic)
- LOC100495212 (myosin-4-like)
- polr1c (RNA polymerase I and III subunit C)
- myh15 (myosin heavy chain 15)
- twist2 (twist family bHLH transcription factor 2)
- recql4 (RecQ helicase-like 4)
- ift122 (intraflagellar transport 122)
- fgr (FGR proto-oncogene, Src family tyrosine kinase)
- twist1 (twist family bHLH transcription factor 1)
- myh4 (myosin, heavy chain 4, skeletal muscle)
- ormdl2 (ORMDL sphingolipid biosynthesis regulator 2)
- polr1d.2 (RNA polymerase I and III subunit D, gene 2)
- foxi3 (forkhead box I3, gene 1)
- myh7b (myosin, heavy chain 7B, cardiac muscle, beta)
- tcof1 (Treacher Collins-Franceschetti syndrome 1)
- LOC100485637 (myosin-7)
- myh2 (myosin, heavy chain 2, skeletal muscle, adult)
- ift43 (intraflagellar transport 43)
- LOC101730386 (myosin-4-like)
- smad6 (SMAD family member 6)
- myh13 (myosin, heavy chain 13, skeletal muscle)
- por (P450 (cytochrome) oxidoreductase)
